# BRMS1

Organism: Homo sapiens
Source: Harmonizome dataset Pathway Commons Protein-Protein Interactions
Set type: interacting protein
Association: protein-protein associations from low-throughput or high-throughput protein-protein interaction data
Measurement: association by data aggregation

breast cancer metastasis suppressor 1. This gene reduces the metastatic potential, but not the tumorogenicity, of human breast cancer and melanoma cell lines. The protein encoded by this gene localizes primarily to the nucleus and is a component of the mSin3a family of histone deacetylase complexes (HDAC). The protein contains two coiled-coil motifs and several imperfect leucine zipper motifs. Alternative splicing results in two transcript variants encoding different isoforms. [provided by RefSeq, Jul 2008] (NCBI Entrez Gene Database, 25855)

Genes (176):
PFDN6 ZC3HAV1 KPNA2 H2BC21 H2BC5 MIER3 IPO5 ZNF516 RERE ZNF512B CDKN2A SIN3B ZNF827 ADH5 SNRNP70 PFDN5 MTA3 GATAD2A KPNA6 H2BC3 BCL11B ZNF687 HMG20B KPNA4 SAP130
H2AC21 PFDN2 ESD SAP25 SIN3A SMTN ARID4A H2BC17 CDK2AP1 VBP1 BBX SMARCE1 EHMT1 H2AC20 HDAC5 ING1 IFIT3 TRMT61A MBD2 HSPA4 MTA1 H3C15 DNAJB1 TNRC18 ARID5B
KDM1A EHMT2 ACADM H2AC4 SINHCAF NFKB1 H2AC12 BEND3 HSP90AA1 H2AC7 IKZF2 DNAJA1 ACTL6A APP RCOR3 HSPA8 LRCH4 BRMS1L CDYL TBL1XR1 CDK4 H2AC25 HDAC2 RACK1 ZMYM2
HNRNPA1 PML XPO1 GATAD1 H2BC14 UBC H2BC15 TTLL12 H2BC12 H2AC14 ZMYM3 EMSY TXNDC5 ING2 MIDEAS RCOR2 H2AC19 HDAC1 PHF12 RBBP7 H2AC1 HDAC4 IFIT1 KPNA1 CSNK2A1
H2BC13 H2BC9 NARS1 RBP1 WDR5 H2BC7 IDH2 OGT H2BC11 CHD3 CDK2AP2 HDAC3 RELA PHF21A MTA2 HMG20A PRKDC MIER2 H3C2 APPL1 RIF1 GOLGB1 ARID4B SUDS3 IKZF1
H2BC26 HNRNPU DDX3X RFC1 SEH1L KPNA3 NMI RBBP4 GSE1 H2BC1 HDAC6 SAP30L DNTTIP1 KDM5A DNAJA2 ZNF521 H4C6 GATAD2B ADNP PWWP2A CHD4 H2AC6 KPNA5 CTBP1 RB1
H2AC13 CSNK2B RCOR1 TAF1 LRIF1 BCL11A SAP30 ZNF592 SRRM2 WIZ MIER1 HNRNPH1 ZNF217 EEF1A1 LPCAT1 PHB1 DNAJB6 HDIP1 ZBTB2 RREB1 H2BC18 ZMYND8 ZNF609 TRERF1 MBD3
GTF2B

Link: http://www.ncbi.nlm.nih.gov/gene/25855
